Organism: Danio rerio
Source: Alliance of Genome Resources disease annotations
Evidence codes: IEA electronic annotation; TAS traceable author statement

Associated genes (1):
- p3h1 (prolyl 3-hydroxylase 1): implicated, TAS (upv2) PMID:39913197; TAS (upv2) PMID:40823439 | implicated via orthology, IEA based on P3H1 (Hsa), P3h1 (Mmu)

Disease: osteogenesis imperfecta type 8
An osteogenesis imperfecta that has material basis in mutation in the P3H1 gene on chromosome 1p34.2.
Identifier: DOID:0110336
Synonyms: OI8; OI, TYPE VIII; osteogenesis imperfecta type VIII; P3H1-RELATED CONDITION
Parent terms: is a autosomal recessive disease; is a osteogenesis imperfecta
